Organism: Homo sapiens
Source: Enrichr library Virus-Host PPI P-HIPSTer 2020
Set type: human proteins that interact, or are predicted to interact, with a virus or viral protein
Resource: http://phipster.org/

Genes (41):
APP, ATM, B2M, BAG3, BRCA1, BRD1, BRD8, BRD9, BRPF1, BRPF3, BRWD3, CD8A, CDK2, CSNK2A1, CTNNB1, EGFR, ELAVL1, EP300, FN1, GRB2, GSK3B, HSP90AA1, MSN, PKM, SFN,
SMARCA4, SRC, STAT1, STAT3, SUMO2, TARS1, TRIM24, TRIM28, UBC, VCAM1, YWHAB, YWHAE, YWHAG, YWHAH, YWHAQ, YWHAZ

Gene list: Human adenovirus 14 DNA polymerase (gene: E2B)
